Organism: Gallus gallus
Source: miRDB v6.0
Method: targets predicted by MirTarget, scored from 50 to 100; a score above 80 is most likely real

Predicted targets, score 80 to 90 (73):
ACOT2, ACP2, ACSF2, ACSL3, ADAMTS6, ADAMTSL2, ANKRD17, APBA1, ARL5A, ARMC8, ARRDC3, ARVCF, ASRGL1, B4GALT7, BEND4, CA3, CALCR, CDH23, CERS4, CHAD, CNTN4, COL4A6, COX16, CST7, DDB2,
DDX49, DHX15, DLG1, DUSP3, EEF2KMT, FAM171B, FBXO41, FUNDC1, GABARAPL1, GOSR2, HINT3, HOOK3, IL18, INCENP, IQGAP2, IRAK4, ITPK1, KLF12, KRIT1, LOC121106448, LOC420770, LOC768760, MESDC2, NR6A1, PDCD1LG2,
PLA2G7, PLEKHD1, PRSS23, RAD51B, RGS19, RXRA, SESN3, SKIDA1, SLC13A1, SLC24A4, SOS1, STX10, SURF4, TAF4, TBC1D22A, TDRD9, TMEM129, TOLLIP, TRADD, USP8, WASL, WNT16, XKR6

Predicted targets, score 90 to 100 (24):
PLCB4 HAPSTR1 TJP1 MAP3K14 TMEFF1 P2RX5 DHRS3 CNKSR3 UCN3 USP22 ZFYVE28A SYNM TBC1D24 CHAC2 HMGN1 MALSU1 BORCS5 MCC USP12-like KIAA1549 PPP4R1 HEATR5A CARF TANGO2

Transcript models since retired from RefSeq, score 80 or more (73):
XM_004936388, XM_004939730, XM_004939737, XM_004941738, XM_004942633, XM_004943320, XM_004943321, XM_004943322, XM_004945948, XM_004945949, XM_004948647, XM_004949276, XM_015275159, XM_015275161, XM_015275164, XM_015275168, XM_015275169, XM_015275249, XM_015275250, XM_015275252, XM_015277146, XM_015278292, XM_015278344, XM_015278976, XM_015278977,
XM_015278979, XM_015278981, XM_015279781, XM_015279783, XM_015280325, XM_015280494, XM_015281244, XM_015282508, XM_015283483, XM_015283485, XM_015284251, XM_015284279, XM_015284794, XM_015284827, XM_015286017, XM_015286157, XM_015287020, XM_015287022, XM_015287023, XM_015287588, XM_015287628, XM_015287629, XM_015291327, XM_015291329, XM_015291330,
XM_015291331, XM_015291332, XM_015291334, XM_015291610, XM_015291611, XM_015291612, XM_015291613, XM_015292018, XM_015292021, XM_015293181, XM_015294383, XM_015294744, XM_015294745, XM_015299224, XM_015299225, XM_015299226, XM_015300792, XM_015301618, XM_015301620, XM_015302242, XM_421181, XM_421228, XM_421946

microRNA: gga-miR-1650
